CDK2 (cyclin dependent kinase 2)
Homo sapiens, KEA3, PIPs library

Content: binding partners predicted by PIPs

Interacting proteins (113):
AKAP8L ANKRD26P1 ARFGAP1 ARHGAP12 ATAD2 ATR AURKA AURKB BARD1 BCOR BIRC5 BTK CABLES1 CAMKK1 CCNA2 CCNB1 CCNB2 CCNE2 CCNF CCNH CDC23 CDC25A CDC25C CDC6 CDC7
CDK1 CDK4 CDK7 CDKN1A CDT1 CHEK1 CKS1B CKS2 CREBBP CTNNB1 DBF4 DIAPH1 DYRK1B FEN1 FGR FOXO3 FZR1 GEMIN5 GIT1 GMIP GTF2B GYS1 H3-3A H4C1 HDAC2
HDAC3 HIVEP1 HMGN1 ID2 INSR LIG1 MAPK1 MAPK3 MCM2 MCM3 MCM4 MCM6 MCM7 MED14 MSH2 MSH6 MTF1 NPM1 NUP98 ORC1 ORC2 PABPC1 PCLAF PCNA PDPK1
PHB2 PHC2 PLK1 POLA1 POLR2A PPP2R5A PRKCA PRKCE PRKCG PRKCQ PSMB2 PSMC2 RB1 RBL1 RCC1 RFC4 RFC5 RPS6KB1 SIK2 SMAD1 SMAD2 SMC4 SRSF6 STAT1 STAT5A
STYXL1 SYK TCEA1 TCF3 TCOF1 TCP1 TGFBR1 TPR TUBA4A TYK2 UNG YBX3 YWHAB
